Organism: Homo sapiens
Source: Harmonizome dataset GWASdb SNP-Disease Associations
Set type: disease
Association: gene-disease associations by manual GWAS curation
Measurement: genetic association by data aggregation from genome-wide association and other genetic association studies

Genes (208):
CFH, ARMS2, SKIC2, CFHR4, HTRA1, C3, CFB, KCNT2, CFHR1, PLEKHA1, C2, APOC1, CFHR5, CETP, SYN3, F13B, ASPM, ZBTB41, COL8A1, CFHR3, SLC16A8, NOTCH4, TGFBR1, CFHR2, CRB1,
MCUB, RAD51B, NELFE, BTBD16, TNXB, ADAMTS9-AS2, WHR1, REST, COL10A1, B3GLCT, EGFL8, RNF5, AGPAT1, PLA2G12A, TOMM40, ABCA1, GPR152, MAP2, ADD3, NECTIN2, RREB1, TNFRSF10A, LOC284395, SCN4A, EHMT2,
LY6G6F, PTGES3, CNKSR2, FBXO15, SNTG1, ANKRD45, TYR, BTBD2, SNHG32, DAZAP1, YY1AP1, ADCYAP1R1, EPB41L4A, CAP2, CAPN7, OBSCN, SET, MSN, METTL16, RIMS3, FRAT2, ELP2, NFIB, FILIP1L, OSBPL6,
CLIC5, SKA1, DOK5, GLI3, PRKAG3, SNORD48, CTNNA2, TOMM34, GJA8, SLC27A2, FSTL5, ARL15, MYO16, MTA1, INHBC, SLC9C2, SCGB2A2, APBB1IP, SLC24A5, KLHL20, AIP, VAV2, CHCT1, DARS2, MAP3K19,
NAPEPLD, SAPCD1, ROBO1, NAA30, ADAMTS17, CNTNAP4, NDST3, ADCY2, UNC13C, ABCA4, MSH5, TRMT13, LIPC, ANTXR1, DCC, SLC35A3, TNS1, ANKRD16, PLCB1, DAOA-AS1, RNF125, CLUL1, AIF1, IGFBP7, GRID2,
KLF12, YOD1, LY6G5C, AGL, RRP1, FSIP1, NKAIN3, KIF21B, TNFRSF10A-DT, PADI1, MAP2K1, POLR2B, TNFRSF13B, NALF1, FAM177B, GART, RMDN2, CSMD1, OR1Q1, AKAP12, ABL1, SLC14A2, PRKN, NCAM2, AOAH,
ATP6V0A4, PAK5, PFKFB2, DXO, DIS3L, TEX9, AKAP13, TCF7, OPCML, GFOD1, MCC, TNIP2, WDPCP, KIAA1549L, ACP3, LARGE1, LAMP5, PADI4, ITPR1, SLC6A5, PROM1, ZW10, PTPRN2, MBTPS1, RYBP,
GRAMD2B, TSPEAR, ETV6, USP28, ADAM12, TANC1, NXN, PTPRT, VIT, LRRK1, KCNIP1, SPOCK1, TNR, FAM193A, DCDC2, ANKRD12, ETV1, PRELID2, CACNA2D1, TACC2, ITGAE, PAPPA2, LOC100288798, ATXN1, ARL6IP5,
ZNF516, RIN3, SV2C, FAM171A1, KDM4B, AGPAT2, KCNJ6, FER1L6-AS1

Set: macular degeneration
A retinal degeneration characterized by gradual deterioration of light-sensing cells in the tissues at the back of the eye; symptoms include vision loss. (Human Disease Ontology, DOID_4448)
Link: http://jjwanglab.org/gwasdb/gwasdb2/gwasdb2/go_trait/DOID:4448
